lipoamidase activity
Macaca mulatta, Gene Ontology annotations

Catalysis of the reaction: H2O + N(6)-[(R)-lipoyl]-L-lysyl-[lipoyl-carrier protein] = (R)-lipoate + L-lysyl-[lipoyl-carrier protein].

Identifier: GO:0061690
Synonyms: lipoyl-X-hydrolase
Parent terms: is a hydrolase activity, acting on carbon-nitrogen (but not peptide) bonds, in linear amides
Aspect: molecular function
Evidence codes: IEA electronic annotation

Genes annotated directly (1):
- SIRT4 (sirtuin 4): enables, IEA
